Compound: L-sorbose
Species: Homo sapiens
Database: DSigDB
Evidence: PubChem bioassay activity

Targets (1):
- PLK1 (polo like kinase 1): Potency 26.6795 uM
